Organism: Mus musculus
Source: miEAA, GO Annotations indirect mature

microRNAs (5):
- mmu-miR-125b-2-3p
- mmu-miR-181a-5p
- mmu-miR-224-5p
- mmu-miR-3470a
- mmu-miR-7b-5p

microRNA set: ciliary inversin compartment (GO:0097543)
